# dendritic spine neck

Organism: Rattus norvegicus
Source: Gene Ontology annotations
Aspect: cellular component
Evidence codes: IDA direct assay; IEA electronic annotation

Part of the dendritic spine that connects the dendritic shaft to the head of the dendritic spine.

Genes annotated directly (10):
- Ppp1r9b (protein phosphatase 1, regulatory subunit 9B): located in, IDA PMID:9275233; IEA
- Atp1a3 (ATPase Na+/K+ transporting subunit alpha 3): located in, IDA PMID:21809413
- Ppp1r1b (protein phosphatase 1, regulatory (inhibitor) subunit 1B): located in, IDA PMID:24058659
- Gria2 (glutamate ionotropic receptor AMPA type subunit 2): located in, IDA PMID:11007883
- Nsf (N-ethylmaleimide sensitive factor, vesicle fusing ATPase): located in, IDA PMID:9697855
- Grip1 (glutamate receptor interacting protein 1): located in, IDA PMID:11007883
- Drd1 (dopamine receptor D1): located in, IDA PMID:21809413
- Ppp1r9a (protein phosphatase 1, regulatory subunit 9A): located in, IDA PMID:15473970; IEA
- Fmr1 (fragile X messenger ribonucleoprotein 1): located in, IDA PMID:15028757
- Sri (sorcin): located in, IDA PMID:10188938

Identifier: GO:0044326
Parent terms: is a cellular anatomical structure; part of dendritic spine
